# contractility

Organism: Homo sapiens
Source: Harmonizome dataset Phosphosite Textmining Biological Term Annotations
Set type: biological term
Association: protein-biological term associations by occurrence of biological term in abstracts of publications describing phosphosite on protein
Measurement: association by text-mining

Genes (58):
AKT1, CACNA1C, CALD1, CAMK2A, CAMK2D, CAMK2G, CFL1, DAPK3, EZR, FOXO3, FXYD1, G6PD, GATA4, GJA1, GNB1, GSK3A, GSK3B, HSPB6, ITGB3, LATS1, LIMK2, MAPK1, MAPK3, MAPK8, MAPK9,
MYBPC3, MYH9, MYL12B, MYL2, MYL9, MYLK, NOS3, PAK1, PARVA, PIK3CG, PLK1, PLN, PPP1R12A, PPP1R14A, PPP1R1A, PRKAA2, PRKD1, PTK2, PXN, RND3, ROCK1, ROCK2, RYR2, SCN5A, SLN,
SRC, STAT3, STK3, STK4, TNNI3, TNNT2, TTN, YAP1
